xenobiotic catabolic process
Arabidopsis thaliana, Gene Ontology annotations

The chemical reactions and pathways resulting in the breakdown of a xenobiotic compound, a compound foreign to the organism exposed to it, carried out by individual cells. It may be synthesized by another organism (like ampicilin) or it can be a synthetic chemical.

Identifier: GO:0042178
Synonyms: xenobiotic breakdown; xenobiotic catabolism; xenobiotic degradation
Parent terms: is a xenobiotic metabolic process; is a catabolic process
Child terms with annotated genes: phenylacetate catabolic process (3)
Aspect: biological process
Evidence codes: IDA direct assay

Genes annotated directly (1):
- GT72B1 (UDP-Glycosyltransferase superfamily protein): acts upstream of or within, IDA PMID:12753587

Further genes annotated to more specific terms (3):
PKT3, KAT5, PKT4
